# MP:0008544 impaired olfaction

Organism: Mus musculus
Source: Enrichr library MGI Mammalian Phenotype 2017
Set type: genes associated with a phenotype

Genes (19):
Adcy3, Adh7, Atp6v0a4, Bbs1, Cetn2, Chrna7, Csf1r, Gfy, Gjb4, H2bc11, Magel2, Nlgn3, Npc1, Ptprs, Slc18a2, Slc24a4, TAAR4P, Tert, Ttc8
